MATN3 (Homo sapiens): relations recorded in curated interaction databases

MATN3 interacts with CRELD2 (IntAct) [PMID 23956175]; DNAJC10 (IntAct) [PMID 23956175]; DNAJC3 (IntAct) [PMID 23956175]; EDIL3 (BioGRID) [PMID 33961781]; GDA (IntAct/BioGRID) [PMID 28514442, 33961781]; HSP90B1 (IntAct) [PMID 23956175]; HSPA5 (IntAct) [PMID 23956175]; HYOU1 (IntAct) [PMID 23956175]; INCA1 (IntAct/BioGRID) [PMID 32296183]; KRTAP10-8 (IntAct/BioGRID) [PMID 25416956]; MANF (IntAct) [PMID 23956175]; MATN1 (BioGRID/HPRD) [PMID 11896063]; MATN4 (HPRD) [PMID 11896063]; NOTCH2NLA (IntAct/BioGRID) [PMID 25416956]; P4HB (IntAct) [PMID 23956175]; PBLD (IntAct/BioGRID) [PMID 26186194, 28514442, 33961781]; PDIA3 (IntAct) [PMID 23956175]; PDIA4 (IntAct) [PMID 16287128, 23956175]; PDIA6 (IntAct) [PMID 23956175]; PPIA (IntAct) [PMID 23956175]; PPIB (IntAct) [PMID 23956175]; TCF4 (IntAct/BioGRID) [PMID 25416956, 32296183]; TF (IntAct/BioGRID) [PMID 26186194, 28514442, 33961781].
MATN3 is in a complex with MATN1 (IntAct) [PMID 9651330, 10367731, 10660556, 14681455, 15075323, 29310791].